Curated Gene Ontology annotations of one organism
Evidence codes: EXP inferred from experiment; IDA direct assay; ISS sequence or structural similarity

extracellular region (cellular component, GO:0005576)
- Q7T2R1 (Acidic phospholipase A2 daboiatoxin A chain): located in, EXP PMID:7778130
- Q02471 (Basic phospholipase A2 RV-4): located in, EXP PMID:8835338; located in, EXP PMID:1425670
- P0DL42 (Snake venom vascular endothelial growth factor toxin VR-1'): located in, EXP PMID:15992764
- P18965 (Factor V activator RVV-V gamma): located in, EXP PMID:3053712
- A8CG82 (Basic phospholipase A2 DsM-b1/DsM-b1'): located in, EXP PMID:17611171
- Q4F867 (L-amino-acid oxidase): located in, IDA PMID:19523971
- E5L0E3 (Alpha-fibrinogenase-like): located in, ISS

defense response to bacterium (biological process, GO:0042742)
- Q4F867: involved in, IDA PMID:19523971

venom-mediated suppression of platelet aggregation (biological process, GO:0044477)
- Q4F867: involved in, IDA in interaction with taxon 9606 PMID:19523971

L-amino-acid oxidase activity (molecular function, GO:0001716)
- Q4F867: enables, IDA PMID:19523971

L-glutamate oxidase activity (molecular function, GO:0050025)
- Q4F867: enables, EXP PMID:19523971

L-lysine oxidase activity (molecular function, GO:0050029)
- Q4F867: enables, EXP PMID:19523971

L-phenylalaine oxidase activity (molecular function, GO:0106329)
- Q4F867: enables, EXP PMID:19523971

protein homodimerization activity (molecular function, GO:0042803)
- Q4F867: enables, IDA PMID:19523971

toxin activity (molecular function, GO:0090729)
- Q4F867: enables, IDA in interaction with taxon 9606 PMID:19523971

Organism: Daboia siamensis
